microRNA set: Sp6
Species: Mus musculus
Database: miEAA, miRTarBase mature

microRNAs (1):
- mmu-miR-186-5p
